oxidoreductase activity, acting on single donors with incorporation of molecular oxygen, incorporation of two atoms of oxygen
Mus musculus, Gene Ontology annotations

Catalysis of an oxidation-reduction (redox) reaction in which hydrogen or electrons are transferred from one donor, and two oxygen atoms is incorporated into a donor.

Identifier: GO:0016702
Parent terms: is a oxidoreductase activity, acting on single donors with incorporation of molecular oxygen; is a dioxygenase activity
Child terms with annotated genes: 3-hydroxyanthranilate 3,4-dioxygenase activity (1); beta-carotene 15,15'-dioxygenase activity (3); 4-hydroxyphenylpyruvate dioxygenase activity (2); arachidonate 5-lipoxygenase activity (2); arachidonate 12(S)-lipoxygenase activity (5); homogentisate 1,2-dioxygenase activity (1); L-tryptophan 2,3-dioxygenase activity (3); quercetin 2,3-dioxygenase activity (1); acireductone dioxygenase (Ni2+-requiring) activity (1); acireductone dioxygenase [iron(II)-requiring] activity (1); carotenoid dioxygenase activity (2); linoleate 13S-lipoxygenase activity (4); cysteine dioxygenase activity (1); indoleamine 2,3-dioxygenase activity (2); arachidonate 8(S)-lipoxygenase activity (2); arachidonate 8(R)-lipoxygenase activity (1); cysteamine dioxygenase activity (1); sulfur dioxygenase activity (1); arachidonate 15-lipoxygenase activity (4); 4-hydroxymandelate synthase activity (1); beta,beta-carotene-9',10'-cleaving oxygenase activity (1); arachidonate 12(R)-lipoxygenase activity (1); linoleate 9S-lipoxygenase activity (2)
Aspect: molecular function
Evidence codes: IBA biological aspect of ancestor; IDA direct assay; IEA electronic annotation; ISO sequence orthology; ISS sequence or structural similarity

Genes annotated directly (8):
- Alox12 (arachidonate 12-lipoxygenase): enables, IEA; ISO (part of lipoxin biosynthetic process) PMID:1310055
- Alox12b (arachidonate 12-lipoxygenase, 12R type): enables, IEA; ISO
- Alox5 (arachidonate 5-lipoxygenase): enables, IEA; ISO (part of lipoxin biosynthetic process; occurs in cytosol) PMID:3132879
- Aloxe3 (arachidonate lipoxygenase 3): enables, IEA; ISS; ISO
- Bco2 (beta-carotene oxygenase 2): enables, IDA PMID:11278918; IDA PMID:21106934; IEA; ISO
- Ptgs1 (prostaglandin-endoperoxide synthase 1): enables, IBA
- Ptgs2 (prostaglandin-endoperoxide synthase 2): enables, IBA; ISO
- Tmlhe (trimethyllysine hydroxylase, epsilon): enables, IDA PMID:12121276

Genes annotated directly: enables, IEA (9):
- Rpe65 (retinal pigment epithelium 65)
- Ido1 (indoleamine 2,3-dioxygenase 1)
- Alox12e (arachidonate lipoxygenase, epidermal)
- Bco1 (beta-carotene oxygenase 1)
- Alox15 (arachidonate 15-lipoxygenase)
- Alox8 (arachidonate 8-lipoxygenase)
- Cdo1 (cysteine dioxygenase 1, cytosolic)
- Ido2 (indoleamine 2,3-dioxygenase 2)
- Ado (2-aminoethanethiol dioxygenase)

Further genes annotated to more specific terms (9):
Adi1, Alox5ap, Ethe1, Haao, Hgd, Hpd, Hpdl, Pir, Tdo2
